# Guanylate kinase/L-type calcium channel beta subunit

Organism: Homo sapiens
Source: Harmonizome dataset InterPro Predicted Protein Domain Annotations
Set type: protein domain
Association: protein-protein domain associations by sequence similarity to domain signatures
Measurement: association by computational motif search

Genes (26):
TJP1, CACNB2, DLG1, CACNB4, GUK1, CARD14, DLG4, MAGI2, MPP1, CACNB3, MPP4, CACNB1, DLG2, CASK, LRGUK, DLG5, PALS1, MPP3, PALS2, DLG3, MAGI3, MAGI1, MPP7, TJP2, MPP2,
TJP3

Link: https://www.ebi.ac.uk/interpro/entry/IPR008145
